Organism: Drosophila melanogaster
Source: Alliance of Genome Resources disease annotations
Evidence codes: IEA electronic annotation

Associated genes (1):
- key (kenny): implicated via orthology, IEA based on IKBKG (Hsa), Ikbkg (Mmu)

Disease: Bloch-Sulzberger syndrome
A genodermatosis occurring mostly in females and characterized by skin changes in three phases - vesiculobullous, verrucous papillomatous, and macular melanodermic. Hyperpigmentation is bizarre and irregular. Sixty percent of patients have abnormalities of eyes, teeth, central nervous system, and skin appendages.
Identifier: DOID:12305
Synonyms: Bloch-Siemens-Sulzberger syndrome; Bloch-Siemens syndrome; incontinentia pigmenti; incontinentia pigmenti, familial male-lethal type; Incontinentia pigmenti syndrome; incontinentia pigmenti, type II
Parent terms: is a pigmentation disease; is a Skin Abnormalities; is a Genetic Skin Diseases; is a Multiple Abnormalities
